Steroid Hormones Steroidogenesis
Homo sapiens, Enrichr library Elsevier Pathway Collection

Set type: genes taking part in a curated pathway
Resource: http://www.transgene.ru/disease-pathways/

Genes (13):
CYP17A1, CYP21A2, HSD3B2, STAR, CYP11A1, CYP19A1, MC2R, SRD5A1, CYP11B2, CYP11B1, HSD17B3, HSD17B1, GNAS
